GO term: farnesol catabolic process
Species: Homo sapiens
Database: Gene Ontology annotations
Description: The chemical reactions and pathways resulting in the breakdown of the sesquiterpenoid alcohol farnesol, 3,7,11-trimethyl-2,6,10,dodecatrien-1-ol.
Identifier: GO:0016488
Synonyms: farnesol breakdown; farnesol catabolism; farnesol degradation
Parent terms: is a polyprenol catabolic process; is a sesquiterpenoid catabolic process; is a farnesol metabolic process; is a primary alcohol catabolic process
Aspect: biological process
Evidence codes: IDA direct assay

Genes annotated directly (2):
- AKR1C3 (aldo-keto reductase family 1 member C3): involved in, IDA PMID:21187079
- AKR1B10 (aldo-keto reductase family 1 member B10): involved in, IDA PMID:21187079
